Set: TG(18:1(11Z)/20:2n6/20:4(8Z,11Z,14Z,17Z))
Species: Homo sapiens
Database: Harmonizome dataset HMDB Metabolites of Enzymes
Link: http://www.hmdb.ca/metabolites/HMDB49445
Set type: metabolite
Association: protein-metabolite associations by manual literature curation
Measurement: association by literature curation

Genes (34):
- APOA1 (apolipoprotein A1)
- APOA4 (apolipoprotein A4)
- APOA5 (apolipoprotein A5)
- APOB (apolipoprotein B)
- APOC3 (apolipoprotein C3)
- APOE (apolipoprotein E)
- CD36 (CD36 molecule (CD36 blood group))
- CEL (carboxyl ester lipase)
- CES1 (carboxylesterase 1)
- CETP (cholesteryl ester transfer protein)
- CPT1A (carnitine palmitoyltransferase 1A)
- CPT1B (carnitine palmitoyltransferase 1B)
- CPT2 (carnitine palmitoyltransferase 2)
- DGAT1 (diacylglycerol O-acyltransferase 1)
- DGAT2 (diacylglycerol O-acyltransferase 2)
- LIPA (lipase A, lysosomal acid type)
- LIPC (lipase C, hepatic type)
- LIPE (lipase E, hormone sensitive type)
- LIPF (lipase F, gastric type)
- LIPG (lipase G, endothelial type)
- LPL (lipoprotein lipase)
- MGLL (monoglyceride lipase)
- MOGAT1 (monoacylglycerol O-acyltransferase 1)
- MOGAT2 (monoacylglycerol O-acyltransferase 2)
- MOGAT3 (monoacylglycerol O-acyltransferase 3)
- MTTP (microsomal triglyceride transfer protein)
- P4HB (prolyl 4-hydroxylase subunit beta)
- PLB1 (phospholipase B1)
- PNLIP (pancreatic lipase)
- PNLIPRP1 (pancreatic lipase related protein 1)
- PNLIPRP2 (pancreatic lipase related protein 2 (gene/pseudogene))
- PNPLA3 (patatin like domain 3, 1-acylglycerol-3-phosphate O-acyltransferase)
- PNPLA4 (patatin like domain 4, phospholipase and triacylglycerol lipase)
- SLC27A1 (solute carrier family 27 member 1)
